# PMC7192582-elife-57519-supp4.xlsx-Dnttip1 Bound down-HomoSapiens Gene

Organism: Homo sapiens
Source: Enrichr library Rummagene signatures
Set type: gene sets mined from supplementary tables of open-access papers
Resource: https://rummagene.com/

Labelled down (397):
STEAP2, REEP1, GAD2, TMX4, DNER, IFNGR1, KLHL13, PTCHD3, TASOR2, CYP7B1, CRYL1, IL1RAP, PIRT, TRPC6, RCOR2, IL17D, SMS, KIF1A, BTLA, SHE, SPATS2L, TAF9B, EPOP, CEP126, GSX2,
SLC25A31, PGM1, TSPAN7, COLEC12, PRRG3, LIPA, ELOVL4, CHRNA7, LHPP, CLIP3, ARMCX2, CCDC39, ANKRD35, PPT2, ANO1, SELENOI, AK3, HERC6, SLIT3, SFMBT2, IFT57, RTL8C, PDE1C, ABTB3, NRP2,
TCF15, FGF19, FGF17, PAK3, ZCCHC12, SERINC5, TMEM47, DNTTIP1, CCDC85A, BMERB1, CRISPLD1, CHST11, ITM2A, EPHA7, NUCB2, NXF3, SCHIP1, PCLAF, HIKESHI, PPM1H, SSTR2, SULT6B1, PCYT1B, TMEM17, ANKRD37,
SLC25A12, NSG2, CFAP300, ADGRV1, SLFN12, OTUB2, STXBP5, DZIP1L, FLT4, BAG2, PKD1L2, CCDC169-SOHLH2, HSD17B7, PTBP2, RIPK2, PREX2, GLI2, HECW2, MORN4, LDHA, PLA2G4A, RPS6KA2, VSTM2A, SLC4A5, FKBP7,
MLF1, HORMAD2, IGSF1, SLC40A1, GAD1, APBA2, TNFRSF8, JCAD, ETS2, NAB1, ADAMTS1, CYRIA, MPDZ, CDH2, NXT2, PTGS2, SRI, NALF2, NOCT, TBC1D16, ZNF121, HSPA4L, VOPP1, PENK, NTN1,
LPAR6, FGFR2, CDK14, UGT8, USP9Y, BTG3, LRRC15, FNDC4, PDE3B, NFASC, MAN1A1, SLC30A1, TUBB6, RPS6KL1, NLRP4, NNAT, MACIR, OAT, DNAJC3, BIN1, RSAD2, MID1IP1, LONRF3, ITGB3BP, GPC1,
PTPMT1, ATP2B4, TRPA1, LTBP1, SGCB, PRPS2, WNT7B, RSPH4A, STIM1, ZCCHC18, CPNE8, HACD1, JPH1, TOP2B, AKT3, MFSD6, NR3C1, SNTA1, ERAP1, GULP1, CRIM1, ABCC2, DBN1, ITPKA, SLFN12L,
ITGA10, ZXDA, TEK, FOXN4, HS6ST2, UPRT, LEF1, SLC39A8, NFATC4, SEC14L1, MATN2, GJA1, ABAT, RSPH1, NOTUM, LCA5, SLC12A8, PNMA5, CEND1, ELAVL4, IRAK1BP1, DLG4, CCDC73, SLC16A3, UGDH,
ACBD7, ZNF280C, TRIM36, ZIC2, PIP5KL1, NKX1-2, PGRMC1, HHIP, PTGER4, FAT2, TGFBR3, ST3GAL3, SLC36A4, PLAAT3, DACH2, ATP8B2, MTHFD2L, AHR, DSEL, ADGRA3, RTL8B, EML1, CNKSR2, TTC32, HHAT,
ANO3, EN1, SYCE1, CELF4, GOLIM4, CRABP1, MAGEE1, NRCAM, USP26, RIMS1, MYO6, PDE5A, LTK, RGS6, SERPINA3, PRDM5, EEF1AKMT1, CACNG7, STC2, MAP3K15, RAB13, CHST10, TMEM132C, HDAC8, SMPDL3A,
MSC, GNAI1, BASP1, SLC30A3, NETO2, TRIM21, LEMD2, SERPINI1, PID1, PABPC4L, CALHM5, ERO1B, ZC3H12B, IGFBP3, SLC30A4, ADCY1, SIAH2, PIM2, ERRFI1, HMGCLL1, SLCO5A1, PCSK9, NUDT10, SLC25A27, SOCS3,
OTUD6A, CMPK2, TBXT, KCNQ5, FBLN7, B3GNT3, TP53INP2, SLC33A1, ITGA8, ZXDB, ARHGAP31, FABP5P3, NALCN, HR, GRM4, PERP, PLS3, PEG10, RAB39B, AMHR2, INSYN1, PRRG1, GPX3, MORC4, IKZF1,
GABRB2, MMP16, RHOBTB3, TCEAL1, SMTNL1, P4HA1, BMAL2, TMEM117, TCAF1, PRODH, NAPSA, NDN, TSPAN6, H1-6, H2BC26, SEMA3E, EEIG2, GRIP1, SH3BGRL, PLCH1, ROR1, TRO, NCAM1, GRIA4, CDKL4,
ACSL6, CALB2, CYP39A1, EPB41L3, NEU3, FABP5, HEPH, KCNT2, CHRFAM7A, CHRNA9, GPCPD1, SFRP2, ADAMTS13, INHBB, ACADVL, ELAVL3, CCDC136, TUB, LRIG1, S1PR1, KRTDAP, MKX, NUDT11, FBN2, TEX13B,
DRC9, CABP7, GDPD3, PAM, ARMH4, ZNF541, PLXDC2, VGLL3, STMN2, LOXL4, NAP1L3, UHRF2, CFP, ZNF768, GPRC5B, STARD4, RFX3, TMPRSS5, KHDRBS3, CISD3, SYT4, CITED2, CA12, CCND2, CADPS2,
GPR83, ENAH, ACACB, RTL8A, CARD6, LRIG3, HOMEZ, CCND1, TAGLN3, SGCE, SPATS1, ALCAM, TNFRSF19, NT5C, EFHC2, H2BC5, SOHLH2, GJB4, CPVL, FERMT1, NBEA, COL11A1

Study: PMC7192582
